Gene set: cytoskeletal protein binding
Species: Homo sapiens
Database: Harmonizome dataset GO Molecular Function Annotations 2015
Description: Interacting selectively and non-covalently with any protein component of any cytoskeleton (actin, microtubule, or intermediate filament cytoskeleton). (Gene Ontology, GO_0008092)
Link: http://amigo.geneontology.org/amigo/term/GO:0008092
Set type: molecular function

Genes (759):
AXL, KATNB1, S100B, KIF26B, BIN3, PLS3, SNTG1, FMNL1, PARVA, BIN1, FABP3, AVIL, HIP1R, MYO9A, ACTR3C, GMFG, HDAC6, CDH1, KIFAP3, CNN1, NRCAM, CDK5, RCSD1, SNTG2, CPAP,
TTLL4, SKA1, SPTBN2, KLC2, TNNI1, ABL2, XIRP2, GPAA1, SNX5, GJA1, NOS3, RHCG, ACTR3B, NCK1, FKBP15, AGBL5, NPHS1, UXT, MARCKSL1, TMEM201, KIFC3, CAP2, SLC6A2, CORO1C, GABARAPL2,
TUBGCP6, OPHN1, GAPDH, MYH7, CAPZA1, KIF21B, MID1, GSK3B, CAPN6, ARPC5, KLHL20, VPS18, CALD1, PHF6, SHROOM3, ARL3, VILL, AP1AR, MYH2, DIXDC1, ACTN4, FLNB, KIF16B, SPIRE1, KIF1B,
MAEA, JMY, DLG5, KLC1, MAP6, NDN, SSH2, KCTD6, DSTN, MYH4, DCTN2, RITA1, INO80, KLHL1, HSPB7, KIF25, MYO16, PARVB, ADSS1, MAP1A, HIP1, JAKMIP3, OFD1, KCNQ2, KLHL4,
CAPG, BICD1, SSH1, CHP1, KIF5B, MICAL2, MYH13, MIB2, RACGAP1, ACTR2, MYH15, NEFM, NCK2, SNCA, ARL8B, CLMN, VEZT, INPPL1, PPP1R18, FMNL3, CCR5, DAAM1, FMN1, FER, TRIM63,
PFN2, MYBPC3, FRG1, KIF15, CLSTN1, PKD2L1, NPC1L1, FXYD5, RHO, KIF1C, MYO5C, PRNP, CXCR4, DAAM2, PLEC, GABARAPL1, RAB39B, EPS8L2, RAB25, MYLIP, CEP350, STIM1, BCL2L11, CCT5, MAP1LC3B,
MYH14, STARD9, KIF17, CHD4, DES, ATP1A1, CORO2B, MPRIP, IFT88, MYO5B, EMD, ITGB1, ANKRD23, RAB10, RAB8A, TPPP3, CTNNA3, KIRREL1, KIF22, CAPN2, TNNI2, RHOA, TBC1D21, RGS2, SLC4A1,
EGFR, EPB41, LRPPRC, KIF5A, SNCG, GABARAP, ENC1, NF2, FSCN2, PAFAH1B1, KIF11, SLC26A5, SMTN, GLI1, IQGAP2, MTSS1, RHBG, MYOC, VPS41, WASF1, KIF19, MYOZ1, KIF26A, TPM3, MYH7B,
ACTR3, LRP8, EML1, PPP1R9B, MYH10, NDE1, CLASP1, ABLIM2, SNTB2, EVL, MAPK8IP2, RFLNB, TTN, MSRB1, FHL3, ITPRID2, IFT81, DMTN, PHACTR2, KCNJ11, CFL1, LMOD3, IFT74, POLB, RHAG,
COBLL1, MACF1, KTN1, MYO15A, EPB41L3, MYO18B, FKBP4, TMOD4, CROCC, PACSIN2, TNS1, SPMIP6, TWF2, ANLN, KIFC2, MAPRE3, REEP4, DNM2, CAPN3, MICALL2, TNNI3, MYO9B, MAPK8IP1, FSCN3, ANK2,
CAMSAP2, KIF5C, TWF1, NCKIPSD, RAB6A, NDRG1, STMND1, NCALD, KIF27, CYFIP1, MTCL1, HOOK3, MYO6, FRMD3, PPP1R9A, ARPC5L, TPM4, NEFH, SPAG8, ADD3, ALDOC, TMEM67, KIF20B, MYH11, GNB1,
PSTPIP1, YWHAH, SPTBN4, PXN, DYNLL2, TMSB10, ENAH, FGD4, MAP1LC3A, KCNN2, ABRA, PDLIM3, SYNM, OGG1, TUBGCP3, VAPB, TBCD, MAPRE1, DNASE1, PXK, S100A6, KIF24, TPPP, TAGLN, CEP57,
ADGRV1, LCP1, KIF7, KLHL5, OPRM1, SHROOM2, SDCBP, HPCA, COBL, MTUS2, BLOC1S6, ACTB, ANK3, KIF14, MARK4, MICAL1, STX1A, KPTN, RTCB, PDLIM5, SPTBN1, CRIPT, SKA2, OBSL1, ANK1,
PHACTR4, SGIP1, CTNNAL1, FLII, TRIM54, EPB41L4B, PICK1, NUSAP1, ARPC1A, LMOD1, CDC42EP3, PPP1R42, KIFBP, FARP1, RAE1, MLPH, SHROOM4, MRTFB, SPATA32, VIL1, CAMSAP1, KIF1A, TOR1AIP1, WHAMM, CORO2A,
LDB3, TUBGCP5, AIF1, SORBS3, BMP10, TPM1, NUMA1, KIF18A, TNNT1, KIF9, SYNPO2L, CAPZA2, ABI2, VAPA, NEB, LSP1, BCL7B, SCIN, FBLIM1, TAGLN2, MAGI1, ANKRD2, MYO19, DMD, REEP1,
ARFGEF2, BLOC1S2, RABGAP1, FNTA, MYOT, ABLIM1, TRIOBP, PLS1, MYO1F, PDE6G, SYNE1, SYNE2, CCDC88A, BICDL1, CENPE, GIPC1, SPTB, KIF2A, AATF, WIPF2, PKNOX2, MYH3, WASL, RAB11A, MYO10,
APC2, PRKCE, BAIAP2, EPS8L1, WDR1, MYBPC1, S100A9, PLK1, CAPN10, LIMCH1, KIF18B, PARVG, RANBP10, ARL8A, PPARG, MICAL3, BIRC5, ATCAY, B9D2, PIP5K1C, MAST2, MISP, LRRC10, ACTN3, MYO1E,
WASHC1, CAV3, TOR1A, HOMER2, MRTFA, CCSER2, KCNMA1, MYO7A, KIF6, GAS2L1, SYBU, AFAP1, PACSIN1, RAB3A, MYL3, MYOZ2, TNNC1, SNTB1, MAPRE2, APOE, LIMA1, LMOD2, CTNNA2, LASP1, GCSAM,
GC, CGN, KIF3B, ARL4C, BBS4, KLC3, MYO1D, GAS2L3, USH1C, KIF2C, INF2, DBN1, CNN2, RAB14, EPB41L2, KLHL17, SIRT2, PKD2, EPB41L1, MAP1B, TRIM32, USH2A, GMFB, MAP4, ADD1,
SORBS1, CORO1B, DYRK1A, CAPZA3, MYL4, RCC2, ARPC3, DIAPH3, B4GALT1, CACNA1C, PROM1, SPAST, HTT, SSH3, MYO1B, EZR, MAPK8IP3, MYH1, FMN2, EPB41L4A, CAMK2B, CEP57L1, STMN4, BRCA2, ALKBH4,
MYL2, VASP, BAIAP2L1, PDCD5, TMOD1, KATNA1, CRYAB, FAM110C, XIRP1, RPH3AL, RAB3B, POF1B, ANKRD1, BRSK1, DAG1, AMPD1, MAP1LC3B2, NEXN, MAP6D1, WASF3, MYO18A, KIF12, RAB11B, FMNL2, RP1,
HSPH1, ABLIM3, RAB11FIP5, DIAPH2, CLIP2, CDK5RAP2, KIF3C, SUN2, AGBL4, CTNNA1, RCAN3, JAKMIP1, ANTXR1, SBDS, CAMSAP3, GNB3, CAP1, MAP7D3, TNNT3, MEFV, MYRIP, S100A8, MARCKS, LIN7C, UTRN,
CLASP2, KIF4B, PDLIM2, ADD2, CLIP1, KIF4A, GSN, PEX14, DLG1, FMR1, TMOD3, AGBL1, PRKN, PALLD, AIF1L, SNX6, TMSB4X, CFL2, PLEKHH2, MID2, SYNE3, PFN3, TPR, RUSC1, AJUBA,
AGTPBP1, TLN2, MSRB2, CLIP3, CETN1, TNNT2, APC, RAB3C, KCNA5, CETN2, GAS7, NRAP, ZNF207, CCDC87, MSN, TNS4, EML2, SNTA1, MAP10, MED28, ACTC1, STMN1, KIF13A, SCNN1A, FRMD5,
SPTBN5, SHROOM1, EPS8, TPM2, ARPC2, SLC8A1, FHOD3, TLN1, CORO1A, TBCCD1, S100A4, KATNAL1, SYNPO, KRIT1, SCN5A, PSTPIP2, IQGAP3, MAP1LC3C, TULP1, FLNC, MYH8, TAGLN3, MYO3A, MTSS2, DCX,
SNCB, PACSIN3, SVIL, PAWR, FEZ1, FARP2, PFN1, CAMK2D, MYO1A, SPIRE2, FLNA, ANXA2, DBNL, ALDOB, RALA, SHANK3, ERMN, PTPN4, PACRG, NDEL1, RAB6B, ARPC1B, MYO3B, DIAPH1, TPGS1,
WIPF3, WASF2, OBSCN, PTPRN, CSRP3, BRCA1, ACTN2, ARHGEF10, KATNAL2, AP1G1, KLHL27, LMTK2, TMOD2, PRC1, WIPF1, ARFGEF1, KCNE1, BCAS3, JAKMIP2, IFT54, MYO7B, MYO1G, SPTAN1, RARA, RDX,
RGS14, CACNA1D, RP2, SPTA1, MYPN, ANG, PHACTR3, ABI1, ACTA1, CEP290, ALDOA, MYO5A, KIF21A, KIF2B, TRPM7, STK38L, MYBPC2, KLHL2, PHACTR1, FGF13, MAP1S, PSRC1, SYNPO2, RAB27A, CNOT12,
FSCN1, LRRK2, TCAP, RAB27B, CIMAP3, MYH6, USH1G, STMN2, ESPN, TRPV4, KIF3A, STMN3, NEBL, CAPZB, MYO1C, PIP, FHOD1, SLC6A4, SORBS2, MYLK, TNNC2, MAP2, SPAG9, NEK6, PTK2,
KCNC1, EPB41L5, KIF13B, KIFC1, CNN3, ARHGEF2, KLHL3, WAS, TMSB4Y, COTL1, FBXO25, ACTN1, PLEKHM2, DYNC1I1, HOOK1, VPS16, CORO6, RAD51D, TTLL6, KIF20A, MYH9, AQP2, NEIL2, PANX1, PTPN3,
KIF23, SYN1, MAPT, DST, VCL, FYN, RAB3D, ABL1, SPATC1
